Organism: Homo sapiens
Source: ChEA3 tissue library, osteoblast
Content: genes co-expressed with the factor in samples of this tissue

Co-expressed genes (300):
LENG9, TRAPPC12, RBM14-RBM4, GLT8D2, TIGD5, TSNARE1, IER5L, ZNF696, JUND, CTD-3092A11.1, SLC33A2, FBXO10, RBCK1, LEMD2, MTRNR2L3, APC2, NUDT4, PPP6R2, ZNF446, UFSP1, PIK3R2, NPHP3-ACAD11, ARMC5, PWWP2B, FBXL8,
OSBPL10, TTC36, TRIM27, KIF26B, TM9SF1, HTR2B, SBF1, ZNF282, RP11-691N7.6, LPAR6, LRIG3, CSNK1G2, MPZL1, EXD3, YPEL2, PAPLN, MCTP2, TGFBR3L, SSBP4, SHC1, ARHGAP10, LRRC47, CCDC17, PHKG1, PCDHGB6,
ARMC9, AP5Z1, MKNK2, PNPLA6, SREBF1, CDC42EP5, ANKS3, PRKCE, BCR, PLXNA1, CYTH1, LRFN4, CTBP1, IRF2BP1, RNASEK-C17orf49, MRC2, WIPI1, ZNF579, MID1IP1, TBC1D16, SBNO2, SLC26A1, AC004980.7, TRIM11, NR2F6,
PCDHA11, AC009477.7, FBXL14, MEX3D, ZNF467, ADCK2, RP11-351I21.6, CACFD1, CBX4, DVL1, HAGHL, NADK, BANP, CRELD2, WDR81, PKD1P1, ALG12, PMS2P3, COG2, MTA1, RHOBTB3, TECPR1, EVI5L, C8orf82, CTB-50E14.5,
FRG1HP, TMEM187, OGFOD2, DUSP22, CBARP, LAMB1, TCF25, SETP3, TXLNA, C11orf71, ZFP57, P3H3, DIDO1, FIBIN, PCDHA12, COL24A1, PCDHA2, PCDHAC1, ZNF781, ZSWIM4, GPR63, AQP11, LRRC14, TYK2, E4F1,
FAM185A, C2orf42, DEXI, RP11-478C6.1, SLC35H1, CLCN7, PPP1R3F, RAB43, CTNS, PDXK, CTDP1, H4C8, MIB2, AKNA, DGKQ, RFTN2, PACS2, NEK8, DCAKD, FBXO17, SLC34A3, CBY3, FGF23, RP11-101E3.5, ABHD16B,
AMZ1, PTK7, IQCJ-SCHIP1, ZNRF2P1, FBXW5, ARHGEF18, MAP3K6, NUTM2B, ZNF496, AC009133.22, TRIB3, SPON2, SOX5, CLEC14A, AC096664.2, EVC2, LRRC24, MVP, PCDHAC2, NRP2, STK11IP, GPT, RIN2, IER5, PLXNB2,
MMP23B, C7orf25, CTD-2313J17.3, CAPN10, TLR4, POTEE, IRF2BP2, SRGAP2, OPLAH, TMEM80, SLC25A37, PPP1R37, BMS1P10, SCARF2, MFSD11, VMAC, STAG3L1, URB1, TEKTIP1, KCNH8, H2AC6, DCHS2, RGPD2, GAPDHS, RP11-288E14.2,
TAS2R46, EVA1B, SDHAP1, FLYWCH1, TP53I13, STIM1, MXD4, PHB1P13, SPATA2L, WDR5B, B3GNT9, SGK1, BORCS6, CYTH2, ABCA6, PLEKHF1, GLTPD2, RP11-114H24.4, PIP4P1, EEF1B2P1, B3GALT6, EEF2, CCDC78, GSAP, BRF1,
CELSR3, RP11-680G24.4, PCDHA7, MIR1915HG, RP11-57K17.1, BRAT1, RPL12P20, ABCA7, SNX22, CTHRC1, ANAPC2, RNF149, C6orf120, H2AC15, ZNF263, MAP4K3, SUMF2, CYFIP1, RP11-290H9.2, STK17B, CUL7, AKR1C3, NKX6-2, EXOSC6, DHRS12,
COL4A5, ANKRD16, TMEM250, BMS1P9, EPN3, SERPINA3, RGL1, PKN1, PABPC1P1, CTD-2262B20.1, ZBTB22, RGPD5, MIOX, POLRMT, PLD3, SDF4, WDR55, CDAN1, GSN, CC2D1B, RP11-829H16.5, HSP90AB4P, PMS2P7, NTN3, VMP1,
RASL10A, RP11-439M15.1, TSC22D3, TBC1D20, PTCD1, LZTS2, MRPL57P8, PRRT3, CCDC71L, AC011406.2, RNF123, FMO2, HS3ST4, AP5B1, TMEM115, TBC1D26, SERPINF1, D2HGDH, RP11-17M15.2, ABHD16A, FCSK, CSPG4P10, DNASE1L2, RP11-296A18.5, COL9A2

Transcription factor: ZNF837 (zinc finger protein 837)
